Organism: Homo sapiens
Source: Harmonizome dataset Allen Brain Atlas Adult Human Brain Tissue Gene Expression Profiles
Set type: tissue
Association: gene-tissue associations by differential expression of gene across tissues
Measurement: gene expression by microarray

High expression (146):
- DTL (denticleless E3 ubiquitin protein ligase adapter)
- CDK1 (cyclin dependent kinase 1)
- TFRC (transferrin receptor)
- CRYGN (crystallin gamma N)
- ALPL (alkaline phosphatase, biomineralization associated)
- TCERG1L (transcription elongation regulator 1 like)
- BRI3BP (BRI3 binding protein)
- GRIK3 (glutamate ionotropic receptor kainate type subunit 3)
- ADTRP (androgen dependent TFPI regulating protein)
- GSG1 (germ cell associated 1)
- GNB1 (G protein subunit beta 1)
- C12orf42 (chromosome 12 open reading frame 42)
- OSTN (osteocrin)
- GDPGP1 (GDP-D-glucose phosphorylase 1)
- ABCG5 (ATP binding cassette subfamily G member 5)
- NELFB (negative elongation factor complex member B)
- ACACA (acetyl-CoA carboxylase alpha)
- FREM3 (FRAS1 related extracellular matrix 3)
- GALNT1 (polypeptide N-acetylgalactosaminyltransferase 1)
- GID4 (GID complex subunit 4 homolog)
- PITPNM3 (PITPNM family member 3)
- HMGA1 (high mobility group AT-hook 1)
- GNB4 (G protein subunit beta 4)
- GRIN3A (glutamate ionotropic receptor NMDA type subunit 3A)
- DCHS2 (dachsous cadherin-related 2)
- RS1 (retinoschisin 1)
- ZBTB45 (zinc finger and BTB domain containing 45)
- LYZL4 (lysozyme like 4)
- XYLT1 (xylosyltransferase 1)
- SLN (sarcolipin)
- TECTA (tectorin alpha)
- FEM1B (fem-1 homolog B)
- PLCH1 (phospholipase C eta 1)
- SH2D1B (SH2 domain containing 1B)
- OTOGL (otogelin like)
- COA7 (cytochrome c oxidase assembly factor 7)
- LINC00689 (long independently transcribed non-coding RNA 689)
- PLXNA1 (plexin A1)
- E2F3 (E2F transcription factor 3)
- SAP130 (Sin3A associated protein 130)
- LYPD8 (LY6/PLAUR domain containing 8)
- GLDC (glycine decarboxylase)
- AKR1E2 (aldo-keto reductase family 1 member E2)
- FAM20B (FAM20B glycosaminoglycan xylosylkinase)
- BAD (BCL2 associated agonist of cell death)
- ACOX3 (acyl-CoA oxidase 3, pristanoyl)
- INPP4A (inositol polyphosphate-4-phosphatase type I A)
- EVL (Enah/Vasp-like)
- ANKRD18DP (ankyrin repeat domain 18D, pseudogene)
- CLPSL2 (colipase like 2)
- GPR26 (G protein-coupled receptor 26)
- LINC01140 (long independently transcribed non-coding RNA 1140)
- EEIG2 (EEIG family member 2)
- RLIG1 (RNA 5'-phosphate and 3'-OH ligase 1)
- GYPB (glycophorin B (MNS blood group))
- NUDT14 (nudix hydrolase 14)
- LRFN3 (leucine rich repeat and fibronectin type III domain containing 3)
- TWIST2 (twist family bHLH transcription factor 2)
- ANTKMT (adenine nucleotide translocase lysine methyltransferase)
- STXBP5 (syntaxin binding protein 5)
- MGLL (monoglyceride lipase)
- AKAP11 (A-kinase anchoring protein 11)
- P2RX5 (purinergic receptor P2X 5)
- LRP1B (LDL receptor related protein 1B)
- ARHGAP25 (Rho GTPase activating protein 25)
- KRT5 (keratin 5)
- KIAA1671 (KIAA1671)
- NANOS3 (nanos C2HC-type zinc finger 3)
- GGN (gametogenetin)
- SLC25A52 (solute carrier family 25 member 52)
- NECTIN3 (nectin cell adhesion molecule 3)
- ARG1 (arginase 1)
- ACOT8 (acyl-CoA thioesterase 8)
- DIO2 (iodothyronine deiodinase 2)
- OVOL2 (ovo like zinc finger 2)
- BAIAP2-DT (BAIAP2 divergent transcript)
- WNT7A (Wnt family member 7A)
- NPHS1 (NPHS1 adhesion molecule, nephrin)
- GDF1 (growth differentiation factor 1)
- NTRK2 (neurotrophic receptor tyrosine kinase 2)
- ARL15 (ARF like GTPase 15)
- PRKAR1B (protein kinase cAMP-dependent type I regulatory subunit beta)
- OSR1 (odd-skipped related transcription factor 1)
- TYW2 (tRNA wybutosine-synthesizing protein 2)
- TCEAL5 (transcription elongation factor A like 5)
- TTL (tubulin tyrosine ligase)
- GYPE (glycophorin E (MNS blood group))
- ASB2 (ankyrin repeat and SOCS box containing 2)
- SOX6 (SRY-box transcription factor 6)
- TEX47 (testis expressed 47)
- XPO7 (exportin 7)
- GAS2L3 (growth arrest specific 2 like 3)
- LRRC43 (leucine rich repeat containing 43)
- SOX5 (SRY-box transcription factor 5)
- NAT14 (N-acetyltransferase 14 (putative))
- MYLK3 (myosin light chain kinase 3)
- TMEM150C (transmembrane protein 150C)
- BCKDK (branched chain keto acid dehydrogenase kinase)
- TNPO2 (transportin 2)
- SLC39A3 (solute carrier family 39 member 3)
- SLC35E1 (solute carrier family 35 member E1)
- CHRNB1 (cholinergic receptor nicotinic beta 1 subunit)
- PCDH20 (protocadherin 20)
- METAP1 (methionyl aminopeptidase 1)
- ARHGDIG (Rho GDP dissociation inhibitor gamma)
- ANAPC15 (anaphase promoting complex subunit 15)
- JAZF1 (JAZF zinc finger 1)
- MED8 (mediator complex subunit 8)
- LAIR2 (leukocyte associated immunoglobulin like receptor 2)
- NEK2 (NIMA related kinase 2)
- EMID1 (EMI domain containing 1)
- DYRK2 (dual specificity tyrosine phosphorylation regulated kinase 2)
- GPC1 (glypican 1)
- RALBP1 (ralA binding protein 1)
- ADORA2B (adenosine A2b receptor)
- CRCP (CGRP receptor component)
- PLPBP (pyridoxal phosphate binding protein)
- SLC39A12 (solute carrier family 39 member 12)
- MAST4 (microtubule associated serine/threonine kinase family member 4)
- PPP1R26 (protein phosphatase 1 regulatory subunit 26)
- COL20A1 (collagen type XX alpha 1 chain)
- SRR (serine racemase)
- NMNAT3 (nicotinamide nucleotide adenylyltransferase 3)
- GJD4 (gap junction protein delta 4)
- RBM18 (RNA binding motif protein 18)
- SPRN (shadow of prion protein)
- ADAMTS19 (ADAM metallopeptidase with thrombospondin type 1 motif 19)
- FAM110C (family with sequence similarity 110 member C)
- BNIP1 (BCL2 interacting protein 1)
- COL5A3 (collagen type V alpha 3 chain)
- TMEM170B (transmembrane protein 170B)
- WDR24 (WD repeat domain 24)
- SLC39A10 (solute carrier family 39 member 10)
- ACOT2 (acyl-CoA thioesterase 2)
- KIF21B (kinesin family member 21B)
- PPP2R2C (protein phosphatase 2 regulatory subunit Bgamma)
- KLK5 (kallikrein related peptidase 5)
- CMTM4 (CKLF like MARVEL transmembrane domain containing 4)
- TGFBI (transforming growth factor beta induced)
- MON1A (MON1 vesicular trafficking associated A)
- ATP6V0C (ATPase H+ transporting V0 subunit c)
- PCDHB9 (protocadherin beta 9)
- ADAP1 (ArfGAP with dual PH domains 1)
- PPP1R13B (protein phosphatase 1 regulatory subunit 13B)
- MED15 (mediator complex subunit 15)
- CSPG5 (chondroitin sulfate proteoglycan 5)

Low expression (366):
RFX7, RAPGEF6, DDX11, ITGB2, ANGPT4, NEK8, KASH5, HOXD9, EME2, HNRNPF, KRABD1, SLC1A7, LOC100129104, ZNF274, NPW, PIWIL4, LINC01002, KIF2C, SLC35B2, ZNF295-AS1, SPINT3, PCSK9, LACTBL1, ITGB3BP, IL27,
APBA3, SLC52A1, HAND2, OR11A1, PDCD4, TMEM278, HNRNPU, MAP7, RELT, ATF6B, CD19, KRTAP5-7, SLC10A3, LILRB3, SLIRP-OT1, LYZL1, TOGARAM2, OPN1MW, KRTAP2-1, GDF15, LINC00334, UGT1A9, HLA-DOA, FHIP2B, KRTAP9-4,
KRTAP9-2, SMCHD1, CD300LB, RAET1K, EXOC3L2, RBM39, TCL6, C7, SOS2, GKN1, CDCA3, KIF20A, ASF1B, SART3, KLK3, TTC31, LOC389834, LCN6, OR52R1, NBR1, FCRL5, USP54, HLA-DPB1, LPAR2, GPR157,
HNF1A, TSPAN1, KRT3, EFNA1, RELA, TEX101, TTC7A, DUOXA1, HAP1, SHMT1, SPRR2C, DEFB118, OR10V1, UBOX5, MCM5, ALG11, KRTAP10-1, FOXI3, DUT, KRTAP10-9, CLIC6, CXCR2P1, KRTAP10-3, LGALS12, TPT1-AS1,
LOC339059, TMEM87A, TMBIM4, CYTL1, HNRNPK, KCNK7, ANKRD18A, IL9R, ARID4B, METTL4, MAB21L2, GORASP1, FABP4, FPR2, SMR3A, HLA-DRA, NLRC5, LINC00475, ADRB3, CYP3A43, KRTAP4-12, HTR6, RNASE13, ATAD3C, SPACA3,
PDZK1, KRTAP9-8, MIDEAS, TASL, TAS2R39, SMC5, TRGV5, CERS2, OR2AG2, WDR97, SLC5A12, KRTAP10-8, TEKT4P2, SYNE3, RDH16, SLC25A2, PIGC, HELB, IRF2BP2, LCE6A, PIP, HLA-L, OR5V1, HLA-DPB2, CHST4,
BUD13, DND1P1, SRSF6, HRCT1, TRIM64EP, TFF2, SCRT2, LIN28A, CASP4, HLA-K, KRTAP10-2, PRSS30P, DIRC1, TMED7, TP53INP1, RPS6KA1, HSPBAP1, CASP2, ACKR5, GLTPD2, TBC1D3P5, DDX11L2, DCDC2B, ZNF761, SMCR5,
GREB1L, PPBP, SLAMF9, SPPL2C, EOLA1-DT, LOC401357, USP16, PIGV, OR51S1, GPX5, XCR1, CTTN, FLYWCH2, EFCAB12, TAAR8, OR52N2, TALDO1, CCL21, LGALS14, CTDSP1, MS4A6A, PLAT, BTF3, GCK, DARS2,
GUCA2B, FOXN2, MSLNL, OR4F3, PCP2, NBPF1, HLA-DPA1, PRSS58, OTOF, ARHGAP27, SAMD10, PRMT3, SLC22A31, CASC3, CDIN1, ADAMDEC1, TRPM5, NUDT19, ANKRD13A, OR7C2, FNTA, TMEM253, LOC646938, LINC00029, NUDT12,
LAIR1, SLC17A9, NPM1, KRTAP19-1, BTG1, OR2A1, KIAA1143, MYMK, ARFIP1, TMEM272, LOC100130700, MDFI, IFNA16, FAM178B, OR13A1, CLEC9A, VAMP8, DIABLO, TSNARE1, SNHG32, OR8B12, CREB3L4, CCDC126, EEF1A1P12, SLC4A1,
PEAR1, KRTAP1-3, SLC4A5, PAGE1, KRTAP5-9, CELA2B, HLA-DRB1, ENTPD5, UGT2B17, SNHG17, CENPC, SEC24B, HLA-DMB, IGF2BP1, DPF2, B3GNT8, SNAI1, TMEM41B, PLEKHF1, NAP1L1, ACTRT1, FAM187B, JCHAIN, MATN2, SCGB2A2,
ZNF496, CLK1, CNBP, JADE3, EGFL8, LINC01061, ATP10B, C11orf42, NEUROG1, LCE2D, LRRC37A16P, RIPPLY3, HLA-DQA2, SNAI3, LTBR, LSR, IL6, SECTM1, RAB33B, ST18, OSTCP1, PCSK7, CRACR2B, MAP6D1, COL6A3,
TP53TG3, OR4K2, B3GNT6, GPR15, OR6Q1, ULBP1, HEATR6, CLDN15, LOC100506282, ROCK1, NCR2, PRSS36, IBA57, OR2T34, SNAPC1, SLC18A1, HERC2P4, AQP8, FRMD8, ZP2, PRSS56, TMPRSS7, OR7G2, ADGRG5, DICER1,
H3C11, ZBTB49, ARHGEF37, ESM1, TNRC6A, TARS3, PRIMPOL, TRAM1, TPT1P8, FCF1, TBX19, RBM3, MVP, PTPDC1, GLYATL1P4, ITFG2, FRA10AC1, ARHGEF15, CATSPERE, PLA2G12B, CEP170, TLR2, HCG22, KRTAP4-11, OR5A1,
RNF222, METTL17, FAM107B, AK2, ARSG, EEF1A1P9, DLX3, OR5H1, PLA1A, LOC646999, ALPG, SMARCAD1, ANGPT2, FITM1, CCL15, DHX15

Set: superior frontal gyrus, right, medial bank of gyrus
